microRNA set: LYRM4
Species: Homo sapiens
Database: miEAA, miRTarBase mature

microRNAs (87):
hsa-miR-122-5p, hsa-miR-1224-3p, hsa-miR-1237-5p, hsa-miR-1247-3p, hsa-miR-1262, hsa-miR-129-5p, hsa-miR-1304-3p, hsa-miR-142-3p, hsa-miR-143-5p, hsa-miR-151a-5p, hsa-miR-151b, hsa-miR-1827, hsa-miR-1910-3p, hsa-miR-215-3p, hsa-miR-24-3p, hsa-miR-2467-3p, hsa-miR-2681-3p, hsa-miR-3135b, hsa-miR-3160-3p, hsa-miR-3174, hsa-miR-3180, hsa-miR-3180-3p, hsa-miR-3190-5p, hsa-miR-3196, hsa-miR-3606-5p,
hsa-miR-3612, hsa-miR-3652, hsa-miR-3664-5p, hsa-miR-3672, hsa-miR-3689d, hsa-miR-377-3p, hsa-miR-377-5p, hsa-miR-3926, hsa-miR-4257, hsa-miR-4284, hsa-miR-4286, hsa-miR-4430, hsa-miR-4466, hsa-miR-4487, hsa-miR-4488, hsa-miR-4524a-3p, hsa-miR-455-3p, hsa-miR-4639-3p, hsa-miR-4645-5p, hsa-miR-4673, hsa-miR-4697-5p, hsa-miR-4701-3p, hsa-miR-4787-5p, hsa-miR-4793-3p, hsa-miR-5007-5p,
hsa-miR-504-3p, hsa-miR-508-5p, hsa-miR-5186, hsa-miR-542-3p, hsa-miR-548s, hsa-miR-558, hsa-miR-5698, hsa-miR-6073, hsa-miR-6086, hsa-miR-6134, hsa-miR-6499-3p, hsa-miR-650, hsa-miR-6511a-5p, hsa-miR-6512-3p, hsa-miR-6516-5p, hsa-miR-661, hsa-miR-665, hsa-miR-6720-5p, hsa-miR-6736-5p, hsa-miR-6742-3p, hsa-miR-675-5p, hsa-miR-6771-3p, hsa-miR-6776-5p, hsa-miR-6794-3p, hsa-miR-6807-5p,
hsa-miR-6816-5p, hsa-miR-6840-3p, hsa-miR-6849-3p, hsa-miR-6851-5p, hsa-miR-6864-3p, hsa-miR-6880-5p, hsa-miR-766-3p, hsa-miR-7703, hsa-miR-7847-3p, hsa-miR-7977, hsa-miR-8055, hsa-miR-921
